Compound: Cetrimonium bromide
Species: Homo sapiens
Database: DSigDB
Evidence: PubChem bioassay activity

Targets (7):
- MEN1 (menin 1): Potency 28.1838 uM
- TDP1 (tyrosyl-DNA phosphodiesterase 1): Potency 0.1458 uM; Potency 0.8199 uM; Potency 1.0593 uM; Potency 1.1886 uM
- USP1 (ubiquitin specific peptidase 1): Potency 22.3872 uM; Potency 31.6228 uM
- KMT2A (lysine methyltransferase 2A): Potency 28.1838 uM
- ESR1 (estrogen receptor 1): Potency 0.8413 uM; Potency 1.2589 uM; Ratio Potency (uM) 8.15772 uM; Potency 11.9856 uM
- AR (androgen receptor): Potency 9.5205 uM; Ratio Potency (uM) 10.9622 uM; Potency 26.6032 uM; Potency 27.306 uM
- CYP19A1 (cytochrome P450 family 19 subfamily A member 1): Potency 16.7855 uM; Potency 30.6379 uM
